DisGeNET Gene-Disease Associations
Organism: Homo sapiens
Source: Harmonizome
Gene-disease associations sourced from curated repositories, GWAS catalogues, animal models and the scientific literature

## Whispering Dysphonia, Hereditary
Genes: ABCB6, TUBB4A

## Childhood Malignant Solid Neoplasm
Genes: CDK1, ERBB3, FOXM1

## Magt1 Deficiency
Genes: MAGT1, PLCG1, TUSC3

## Cerebral Arteriosclerosis
Genes: ACHE, ACTB, HSPA4, PON1, TPM1

## Cervical Mesonephric Adenocarcinoma
Genes: FGFR2

## Esophageal Fistula
Genes: CRP, NKX2-1, TEF, TTF1

## Hereditary Hyperhomocysteinemia
Genes: ATF3, F2, F5

## Very Late Onset Schizophrenia
Genes: CRP

## Vesicovaginal Fistula
The presence of a fistula connecting the urinary bladder to the vagina. (Human Phenotype Ontology, HP_0001586)
Genes: ACCS, ACSS2, MKKS, PLA2G15, POR

## Perineal Fistula
The presence of a fistula between the bowel and the perineum. (Human Phenotype Ontology, HP_0004871)
Genes: RECQL4, TCTN3

## Benign Neoplasm Of Pituitary Gland
Genes: PRL, SST

## Incomplete Congenital Stationary Night Blindness
Genes: CABP4, CACNA1F, ERG

## Peripheral Ulcerative Keratitis
Genes: KRT3

## Other Hypoparathyroidism
Genes: AMELX, BGLAP, PTH

## Axial Malrotation Of The Kidney
An abnormality of the normal developmental rotation of the kidney leading to an abnormal axial orientation of the kidney. (Human Phenotype Ontology, HP_0004717)
Genes: RBM8A

## Lung Cavity
Genes: CAMP

## Eds Viib
Genes: COL1A1, COL1A2

## Congenital Prelingual Deafness
Genes: COCH

## Brachial Plexus Lesion
A brachial plexus neuropathy characterized by an abnormality, usually caused by disease or trauma, located in the brachial plexus. (Human Disease Ontology, DOID_8443)
Genes: SEMA3A, SEMA3F

## Histidinuria Renal Tubular Defect
Genes: AASS, HAL

## Non-Follicular Lymphoma
Genes: BCL2

## Thick Cerebral Cortex
Genes: ATP6V0A2, ATP6V1A, ATP6V1E1, RELN

## Monoplegic Cerebral Palsy
Genes: POMC

## Pre-Eclampsia Added To Pre-Existing Hypertension
Genes: AGT, REN

## Potassium Deficiency Disorder
Genes: AKR1B1, ATP12A, RHCG

## Cerebellopontine Angle Tumor
Genes: COX8A, CTSL, NLN

## Asymptomatic Inflammatory Prostatitis
Genes: IL10

## Adrenocorticotropin Deficient Adrenal Insufficiency
Genes: AIP, CDH23, MEN1, NFKB2, RBM28, TBX19

## Rhegmatogenous Retinal Detachment, Autosomal Dominant
Genes: COL2A1

## High Molecular Weight Kininogen Deficiency
Genes: CFAP97, F11, KLKB1, KNG1

